Organism: Homo sapiens
Source: ChEA3 tissue library, circulatory
Content: genes co-expressed with the factor in samples of this tissue

Co-expressed genes (300):
SENP1, UMPS, UTP15, RNASEH1, EIF2S1, NUP35, CHAC2, BMS1, DCAF13, RRN3, ABRAXAS2, OARD1, GPHRA, HSPA9, NUDCD1, TSN, AAGAB, TSR1, VBP1, ZBED8L, NUP107, GEMIN2, TAF1B, SENP3-EIF4A1, COIL,
TRMT10C, PLD6, GNL3, AIRIM, FASTKD3, NUP54, DDX21, WDR75, SNW1, MRPS9, WDR3, TBP, MRPL1, ZNF468, TFAM, HNRNPK, MRPL39, ORC5, HSPA14, CTC-487M23.8, BAG5, WDR53, UTP18, PUM3, PIGC,
ELP4, SRBD1, PNO1, SYNCRIP, LYAR, GGCT, ABCE1, WDHD1, BCCIP, METAP2, POLR1B, RIOK2, CUL2, MTIF2, MRPS10, PPID, PLRG1, TRMT6, CHCHD3, DUS4L, TAF1A, CHMP5, HNRNPF, SUPT16H, RAD18,
ZFAND1, DAMA-236L13.20, ATP6V1G2-DDX39B, OBI1, POLR1F, NOLC1, GFM1, DYNC1LI1, PRPF40A, TXNDC9, LTV1, KIF18A, RNF6, MNAT1, ALKBH8, MRPS22, GPATCH4, TBK1, CANX, MED6, NIP7, DNAAF4, DHX33, INTS12, NAE1,
LIN9, UTP14A, BORA, UTP23, TMEM186, TAF5, NAA50, NPM1, POLE3, ZWILCH, CD274, MIS12, TASP1, HSPD1, TXNL4B, RFT1, CCNE2, RARS1, MRPL35, DPM1, RFC3, TFB2M, PNPT1, RPP40, GTPBP4,
POLR3G, LIPT1, SF3A3, FASTKD2, CCT8, CDV3, NOL11, RP11-564D11.3, ATG4C, HDX, NUFIP1, CIP2A, MRFAP1L1, HSP90AB1, RFC4, ACTL6A, MPHOSPH10, ISY1, CCDC138, GPATCH1, FUNDC1, NEIL3, PRIMPOL, TRIM21, MRPS35,
KIF15, GNL2, GHITM, RFWD3, PAK1IP1, TIMM21, UBA3, HARBI1, SP140L, NSUN2, MRPS31, TEX30, CDCA7, FAM86B1, RRP1B, AIMP2, SPDL1, DRC5, FBXO45, NVL, UTP6, FSAF1, OTUD6B, DERA, LACTB2,
CNBP, PSMD14, ZFP69, WDR35, FBXO39, RECQL, DCK, NEDD1, EXOSC9, USP18, CPAP, BNIP1, MARS2, PWP1, SMN2, PSMG1, TARS1, ETF1, ZCCHC4, NUP37, INTS13, TWNK, ZNHIT6, NEURL3, CWC27,
PRPF38A, THAP9, CCT6A, NIFK, NCBP2, TNFRSF10A, IQCB1, BRMS1L, DBF4, AL022067.1, NRAS, WRN, RPF2, C9orf43, UTP20, RSL1D1, GPN3, MNS1, TATDN1, MISO1, GTF2E1, TAF2, TADA1, DUSP12, SLC4A1AP,
HMMR, THAP1, PGBD1, TCP1, NAT1, GART, ACTRT3, MRM2, GNAI3, CNDP2, UBR7, BLM, ZNF684, THRAP3, COG2, LSG1, COA7, ZNF410, POLA1, NPBWR1, RIGI, TPM3, TPI1P2, API5, POLR3F,
FBXO6, DSN1, PIGW, LRPPRC, DADB-127H9.10, POLR3C, BTBD10, FIGNL1, SKA3, DCAF13P3, SRSF1, PSMD7, MPHOSPH6, PLSCR1, CDC23, RP11-62J1.3, HSF2, FBXO4, NOP14, CHCHD4, DDX31, KIF4B, SMC3, TMA16, EXOSC10,
HROB, TIMM8A, FAM86JP, RAD54B, IFI6, CASP7, PSMD6, TRMO, ZSCAN12, FBXO5, KIF24, QTRT2, UTP11, KNSTRN, PHAX, C3orf38, EBNA1BP2, PSMD10, MX1, IFI16, HYLS1, CTD-2561J22.2, C11orf58, EIF3M, FANCB

Transcription factor: PCGF6 (polycomb group ring finger 6)
